GO term: cellular response to peptidoglycan
Species: Rattus norvegicus
Database: Gene Ontology annotations
Description: Any process that results in a change in state or activity of a cell (in terms of movement, secretion, enzyme production, gene expression, etc.) as a result of a peptidoglycan stimulus. Peptidoglycan is a bacterial cell wall macromolecule.
Identifier: GO:0071224
Parent terms: is a response to peptidoglycan; is a cellular response to molecule of bacterial origin; is a cellular response to nitrogen compound; is a cellular response to oxygen-containing compound
Aspect: biological process
Evidence codes: IEA electronic annotation; IEP expression pattern; ISO sequence orthology

Genes annotated directly (9):
- Camp (cathelicidin antimicrobial peptide): involved in, IEP PMID:19879657
- Defb25 (defensin beta 25): involved in, ISO
- Irf5 (interferon regulatory factor 5): involved in, IEA; ISO
- Nlrp3 (NLR family, pyrin domain containing 3): involved in, IEA; ISO
- Nod2 (nucleotide-binding oligomerization domain containing 2): acts upstream of or within, ISO | involved in, IEP PMID:24169446
- Rela (RELA proto-oncogene, NF-kB subunit): involved in, ISO
- Ripk2 (receptor-interacting serine-threonine kinase 2): acts upstream of or within, ISO
- Tlr2 (toll-like receptor 2): acts upstream of or within, ISO
- Trem2 (triggering receptor expressed on myeloid cells 2): involved in, ISO
